# neuronal ribonucleoprotein granule (GO:0071598)

Organism: Rattus norvegicus
Source: miEAA, GO Annotations indirect mature

microRNAs (1):
- rno-miR-290
